# nephronophthisis 14

Organism: Homo sapiens
Source: GenCC gene-disease validity submissions

Genes (1):
- ZNF423 (zinc finger protein 423): limited (autosomal recessive, Ambry Genetics); limited (autosomal dominant, Ambry Genetics); strong (autosomal recessive, Labcorp Genetics (formerly Invitae)) PMID:219346 PMID:281252; limited (unknown, Laboratory for Molecular Medicine); 2 more

Identifier: MONDO:0013916
